IFNK
Homo sapiens, miEAA, miRTarBase mature

microRNAs (4):
- hsa-miR-1539
- hsa-miR-191-3p
- hsa-miR-6505-5p
- hsa-miR-4635
